Gene list: AU565 BREAST TenPx01
Species: Homo sapiens
Database: Enrichr library CCLE Proteomics 2020
Set type: proteins with high abundance in a cell line or tissue by mass spectrometry
Resource: https://portals.broadinstitute.org/ccle

Genes (250):
PGAP3, ATP2A1, SLC24A5, PNP, ADK, MCCC1, IFI30, FBXL20, SLC35A1, UQCC1, ALDH2, PRSS8, XAGE1A, NRDE2, GDPD3, JAKMIP2, DMAC2L, MDH2, CCSER1, SLC9A8, SUSD2, TPD52, HERC3, ABCA12, SAMD12,
FKBP4, HSPA4L, DTD2, DHX16, GNPNAT1, TYROBP, PRKAR2A, MMP16, FASN, USP12, FLT3, HK3, WIPF2, MAT1A, TSTD1, SUPT16H, ARFGEF3, GPN1, ABCC10, CANT1, XAGE2, WSB1, LETM1, ABCA3, TRAP1,
ZC2HC1A, PREX1, CRISP3, DLAT, BCAS1, LACTB2, COQ3, TMEM132B, UBIAD1, SLC46A1, ABCB7, MB, DAAM1, CAPN6, MAST3, MYO5B, EPM2A, ACOT4, FOXA1, BHMT2, TRIM62, LGALS3BP, OMA1, AKAP9, TMEM70,
CEP162, NPRL3, TRAF4, RRAGA, COL25A1, BNIP2, PPP4R3A, ATP2A3, FBRSL1, GRB7, REEP5, CAMK2B, CDK12, MGAT4A, DCAF4, SERF2, MIMS2, CPT1A, RALGAPB, WDR11, GSTZ1, EIF2B5, RALGAPA1, VCY, PIK3C2B,
PSD4, SLC25A10, MAN1C1, ATAD2, TGFB3, COMTD1, ABCC5, DNAJB5, TMEM65, SNRK, LPCAT3, SND1, UBR1, DHCR24, LSM10, DHRS2, MED1, SYNGR3, VPS13D, NCCRP1, SLC29A2, NBN, MPPE1, SCO2, GGCT,
THEM6, DCXR, SCYL3, MIGA2, TRIM3, SIDT2, ACAA1, CHKB, PXMP4, GFER, GHDC, KCTD17, SEC24C, ZCRB1, TDP1, ATP6V1C2, MTUS2, RPS6KA5, ARF5, PPP1R3D, TRIM72, CKMT1A, CLIC3, RALGAPA2, GRK5,
S100P, NDRG3, AADAT, NT5C3B, DECR1, SEMA6B, HAGHL, MAGEA1, RABGGTA, METTL18, TSPOAP1, TACC2, PNPLA2, TNK1, UBE2W, ASCC1, MACROD1, TRMT10A, ERBB2, JPH1, MRS2, ZNF800, STAT3, TDRD1, RAB5C,
IVD, ALDH7A1, G6PD, MCRIP2, HACL2, CAPS, GLUL, PRR15, PGM5, PHKG2, HACE1, COMT, SELENBP1, ACAN, CRIP2, STARD10, GRHL1, KLHL42, C6orf141, ADISSP, ACOT8, SLC39A13, NIT1, ATP6V0A4, ATG2B,
UQCC2, AGXT, INO80C, ACSL6, ZNF724, GSDMB, BPTF, DLST, GOLPH3, TBC1D30, SPIRE2, STX6, RNF114, MED28, MRPS17, RIPK3, OGDH, MPC2, FAR1, FAR2, CPS1, SSRP1, DERL1, ERBB4, ZNF511,
SOCS6, CPNE3, TRIM63, METTL3, TMEM62, TC2N, VPS52, COQ6, MRPS28, VAPB, CAB39L, ASS1, MMP3, GPD1L, FANCL, DCAF11, NR4A1, STX1B, ZMIZ1, SYCP1, MAFK, SBNO2, CAMK2G, NTAN1, ACADVL
